Organism: Homo sapiens
Source: ChEA3 tissue library, lymphatic
Content: genes co-expressed with the factor in samples of this tissue

Co-expressed genes (300):
ZNF92, ZNF180, ZNF430, ZNF681, ZNF292, HEATR6, ZCCHC7, CCDC62, WDR41, RPS15AP10, TLK1, HSF5, ZNF284, RP5-1000K24.2, OR7E128P, CEP135, PLEKHD1, CTD-2262B20.1, RP11-386I23.1, RRP8, ZNF543, CCDC150, MKRN2, PABPC1P1, HNRNPRP1,
RP11-457M11.6, RP11-849H4.2, RP11-483G21.3, RP11-30L15.4, ZNF93, ZNF175, FAM221B, RGS17P1, TMPPE, TM4SF20, BNIP3P28, AL356289.1, CEP192, AMD1P4, KRT8P46, SRSF12, DUSP28, RPS3P2, ZNF721, NUCLEOLINP1, ASB14, ZNF562, HYAL4, MGAT4EP, RP11-383J24.2,
HNRNPA3P15, CLDN20, TDRD12, AF111168.1, AC074141.3, ZNF738, RBM23, RP11-829H16.5, CHRNB1, RP1-37M3.8, PRSS40A, PRMT8, CCT6B, PABPC1P3, VRTN, UBE3D, PNLIPP1, ZNF141, TBCK, PTH2R, RP11-114G11.3, PSMD10P1, FTLP10, ECT2L, NDE1,
RLIMP1, CTHRC1P1, STX8P1, MTBP, SDE2, ZIK1P1, CRLF3, RPL7P41, AL645728.1, RP11-406H23.5, ARHGAP19-SLIT1, FAM197Y2, ZNF490, LHX4, CTC-359D24.3, GPBP1L1, RPS20P15, CH17-60O17.11, IGHVII-44-2D, ZG16, NBR2, SMARCE1P1, RP11-383F6.1, KRT8P34, RP11-333E13.2,
PAPOLG, RBBP8P1, IZUMO2, NONOP2, PPM1D, PSEN1, MAPK6P3, OR52U1P, EIF2S2P5, UPF3AP3, FOXI3, STK31, VEZF1, AP1S3, UGT8, RPL32P3, SLC14A2, RP11-573M3.3, ATP5MGL, RPL23AP35, ZNF485, AKR1D1, IREB2, AARD, NUBP1,
MTND4P23, HNRNPA1P53, RP11-428G5.7, CTD-2370N5.3, NPAT, LRRTM4, UTP25, RP11-712B9.6, RP11-1109M24.14, FAM193A, KLF3P1, CLIP1, GDPD4, TATDN3, ZNF737, RP3-391O22.3, ZNF416, RPL34P6, CTBP2P6, RPS4XP14, AANAT, TUBB4BP2, AC016894.1, HNRNPA1P3, MTCO3P21,
SLC5A5, AC074019.2, METTL6, TRAJ30, ZNF157, HMGB1P14, RP11-883G10.1, EBAG9P1, AC063976.7, IGKV1D-16, BNIP3P27, RP5-867C24.1, RP11-423E7.1, OR7A17, RP11-417N10.5, SINHCAFP1, MAGEA10, RP11-15P13.1, SDHDP2, ZNF606, RPL26P35, POU5F1P6, SPC25, ARFGEF2, EFCAB5,
KNOP1P2, RP11-322D14.1, AP000662.9, MKI67P1, MIPEPP1, ZNF24, GSTT4, TRAJ17, NDUFA8P1, GAPDHP62, PIWIL2, CA6, CTC-454I21.3, AL132640.1, TRAJ4, RP11-718B12.5, CTC-308K20.4, RPL7L1P10, CTBP2P4, SLC18A1, AP001258.5, RP11-212D19.5, RP11-378G13.2, RP13-130D24.1, PXT1,
RP11-544M22.3, MYL12BP2, TBX4, YWHAQP5, HTR1DP1, RP11-142L1.3, RP4-673D20.5, RP11-684B2.3, RNF111, RP11-491H9.4, CYCSP32, HMGN1P36, NDUFB8P2, OR8S1, SUN3, AC010522.1, BCLAF1P2, RP11-109M19.4, RP1-223H12.5, AC062016.2, AK3P3, RPL21P8, IFNA5, RP11-545M17.2, IGFL2,
RP11-807E13.2, RP11-428L21.2, RP5-1073F15.1, AC073657.1, RP3-468K18.6, RP11-307A17.2, KIF6, KMT2E, CLEC4C, MTNR1B, AC013267.1, ENPP7P8, UBE2CP2, RP11-96O20.4, CTB-10G5.1, TMEM156, AC006195.2, RP11-166O4.4, ZNF519P4, AL590762.11, AL353662.1, RP11-401N16.2, RP11-507M3.1, CTD-3116E22.6, CCDC77,
LTV1P1, AKAP9, RBMY2FP, PLSCR2, ZIK1, USF3, CDC42P4, TCP11L1, GPR25, KCTD18, AL596220.1, CCDC59, USP9YP3, OFCC1, TRAJ10, HYKK, RP11-708L7.9, RP11-792A8.3, CRYBB2P1, TRAJ8, CTD-2349B8.1, PABPC1L2A, RP11-300D11.3, RP1-27O5.3, RHOT1,
CTD-2623N2.3, CEACAM22P, TPM4P1, CLN6, FAM197Y8, DCLRE1C, SEC22A, RP11-588L15.1, AC079248.1, TMEM179B, RP11-46H11.2, RP4-604A21.1, AL355480.2, FAM197Y6, NDUFB5P1, RUBCN, RNF223, FRMD7, ART1, ZSCAN10, RP5-837O21.2, SETP6, AGBL4, RAB2B, KLC3

Transcription factor: ZNF85 (zinc finger protein 85)
